Organism: Homo sapiens
Source: Enrichr library Azimuth 2023
Set type: marker genes of a cell type
Resource: https://azimuth.hubmapconsortium.org/

Genes (9):
CLEC10A CSF2RA FCGR2B FPR3 GPR183 HLA-DMB HLA-DQA1 MS4A6A RGS1

Set: Lung v1-L1-Dendritic
